GO term: protein autophosphorylation
Species: Rattus norvegicus
Database: Gene Ontology annotations
Description: The phosphorylation by a protein of one or more of its own amino acid residues (cis-autophosphorylation), or residues on an identical protein (trans-autophosphorylation).
Identifier: GO:0046777
Synonyms: protein amino acid autophosphorylation
Parent terms: is a protein phosphorylation
Child terms with annotated genes: peptidyl-tyrosine autophosphorylation (3)
Aspect: biological process
Evidence codes: IDA direct assay; IMP mutant phenotype; ISS sequence or structural similarity; TAS traceable author statement

Genes annotated directly (9):
- Brsk1 (BR serine/threonine kinase 1): involved in, TAS PMID:16630837
- Ntrk1 (neurotrophic receptor tyrosine kinase 1): acts upstream of or within, IDA PMID:19029245
- Insrr (insulin receptor-related receptor): involved in, IDA PMID:21641549
- Stk17b (serine/threonine kinase 17b): involved in, IDA PMID:12966074
- Dyrk1a (dual specificity tyrosine phosphorylation regulated kinase 1A): involved in, IDA PMID:8631952
- Mark2 (microtubule affinity regulating kinase 2): involved in, IDA PMID:14517247
- Ntrk2 (neurotrophic receptor tyrosine kinase 2): involved in, IDA PMID:9582017
- Thy1 (Thy-1 cell surface antigen): involved in, IDA PMID:19723805
- Stk39 (serine threonine kinase 39): involved in, IMP PMID:10980603; ISS

Genes annotated directly: involved in, ISS (27):
Camk2b, Camkk2, Csf1r, Dapk3, Eef2k, Eif2ak1, Erbb4, Fgfr1, Fgfr4, Flt1, Flt4, Hck, Igf1r, Jak2, Mak, Map3k12, Map3k20, Mapk15, Mink1, Mos, Nek6, Prkd1, Sik1, Stk10, Stk11,
Stk24, Ulk3

Further genes annotated to more specific terms (2):
Ddr1, Src
